regulation of fever generation (GO:0031620)
Rattus norvegicus, miEAA, GO Annotations indirect mature

microRNAs (1):
rno-miR-290
